Curated Gene Ontology annotations of one organism
Evidence codes: IDA direct assay; IMP mutant phenotype

embryo development ending in birth or egg hatching (biological process, GO:0009792)
- Q8T5G8 (Chitin synthase): involved in, IMP PMID:15777697

chitin synthase activity (molecular function, GO:0004100)
- Q8T5G8: enables, IDA PMID:15777697

Organism: Meloidogyne artiellia
